# Presenile cataracts

Organism: Homo sapiens
Source: Human Phenotype Ontology gene annotations

Presenile cataract is a kind of cataract that occurs in early adulthood, that is, at an age that is younger than usual.

Genes with this phenotype in their diseases (4):
- VCAN (versican): Wagner disease (ORPHA:898, frequent)
- MYH9 (myosin heavy chain 9): MYH9-related syndromic thrombocytopenia (ORPHA:182050, frequent)
- MTAP (methylthioadenosine phosphorylase): diaphyseal medullary stenosis-bone malignancy syndrome (OMIM:112250)
- PAX6 (paired box 6): foveal hypoplasia 1 (OMIM:136520)

Identifier: HP:0007819
Synonyms: Presenile cataract
Parent terms: is a Cataract
